# Mgst1

Organism: Rattus norvegicus
Source: miEAA, miRTarBase mature

microRNAs (4):
- rno-miR-290
- rno-miR-93-5p
- rno-miR-34a-5p
- rno-miR-292-5p
